Phenotype: delayed onset of protein localization to mitotic spindle pole body
Species: Schizosaccharomyces pombe
Database: PomBase single-locus phenotype annotations
Description: A cell phenotype observed in the vegetative growth phase of the life cycle in which the localization of a protein to the mitotic spindle pole body begins later than normal.
Identifier: FYPO:0007475
Synonyms: delayed onset of protein localization to mitotic SPB; delayed onset of protein localization to mitotic spindle pole body during vegetative growth; delayed protein localization to mitotic spindle pole body
Parent terms: is a abnormal protein localization to mitotic spindle pole body

Genes whose perturbation gives this phenotype (3):
- cdc13 (G2/M B-type cyclin Cdc13): cdc13-HPM (amino_acid_mutation, Not assayed or wild type, microscopy) PMID:32084401
- cut12 (protein Cut12): cut12-T75A (amino_acid_mutation, Not assayed or wild type, microscopy) PMID:23333317; cut12-T78A (amino_acid_mutation, Not assayed or wild type, microscopy) PMID:23333317; cut12-T75A,T78A (amino_acid_mutation, Not assayed or wild type, microscopy) PMID:23333317
- vps32 (ESCRT-III subunit protein Vps32): vps32delta (deletion, microscopy) PMID:37783794
